# GOBP_REGULATION_OF_EPITHELIAL_CELL_PROLIFERATION

Organism: Mus musculus
Source: MSigDB 2026.2.Mm, GO biological process

regulation of epithelial cell proliferation

Members (395):
A4gnt, Acvrl1, Adam17, Adora2b, Agap2, Ager, Aggf1, Agtr1a, Agtr1b, Ahr, Aimp1, Akt1, Akt3, Aldh1a2, Alox5, Ang, Ang2, Ang4, Ang5, Ang6, Apc, Apela, Apln, Aplnr, Apoe,
Apoh, Aqp11, Ar, Arg1, Atf2, Atoh8, Atp5f1a, Atp5if1, Atp7a, Azin1, B2m, B4galt1, Bad, Bax, Bcl11b, Birc5, Bmp4, Bmp5, Bmp6, Bmpr1a, Bnc1, Brca2, Btk, C5ar1, Cartpt,
Cask, Cav1, Cav2, Ccl11, Ccl2, Ccl24, Ccl26, Ccl5, Ccnd1, Ccnd2, Ccr3, Cd109, Cdc25a, Cdc42, Cdc73, Cdh1, Cdh13, Cdh3, Cdk4, Cdk6, Cdkn1b, Cdkn1c, Cdkn2a, Cdkn2b, Ceacam1,
Ceacam2, Celf1, Cflar, Cldn1, Cnmd, Col4a3, Cpb2, Ctnnb1, Ctsl, Cxadr, Cxcl12, Cxcr3, Cyba, Cyp7b1, Dab2, Dab2ip, Deaf1, Dicer1, Dlg1, Dlk1, Dll4, Dlx5, Dlx6, Dsc1, Dusp10,
Dysf, Eaf2, Ecm1, Ednra, Ednrb, Efnb2, Egf, Egfl7, Egfr, Egr3, Emc10, Eng, Epgn, Eppk1, Erbb2, Erbb3, Erbb4, Errfi1, Esr1, Esr2, Esrp1, Esrp2, Etv4, Extl3, Eya1,
F3, Fgf1, Fgf10, Fgf18, Fgf2, Fgf7, Fgf9, Fgfbp1, Fgfr1, Fgfr2, Fgfr3, Flt1, Flt4, Fmc1, Foxe3, Foxp1, Foxp2, Frs2, Fzd7, Gas1, Gata2, Gata3, Gata6, Gdf2, Gdf5,
Ghrl, Ghsr, Gja1, Gkn3, Gli1, Glul, Gpbar1, Gpc3, Gpr15lg, Gpx1, Grn, Has2, Hdac6, Hes1, Hes5, Hey1, Hmga2, Hmgb1, Hmgb2, Hmgn1, Hmox1, Hoxa5, Hpn, Hras, Hrh3,
Hspg2, Htr2b, Htra1, Id1, Ifng, Ift122, Ift172, Ift52, Ift57, Ift74, Ift80, Ift88, Igf1, Igf2, Ihh, Il10, Il12a, Il12b, Il17a, Il18, Il6, Intu, Iqgap3, Isl1, Itga4,
Itgb3, Itgb3bp, Itpr1, Jaml, Jcad, Jun, Jund, Kdf1, Kdm5b, Kdr, Kif3a, Klf9, Krit1, Krt4, Lep, Lims1, Lims2, Lrg1, Lrp6, Maged1, Map2k5, Marveld3, Mcc, Mdk, Med1,
Mef2c, Men1, Mir205, Mmp12, Mmrn2, Mst1, Mtor, Mtss1, Muc16, Myc, Mydgf, Nf1, Nfib, Ngfr, Nkx2-9, Nkx3-1, Nlrc3, Nme1, Nod2, Nodal, Nog, Notch1, Notch2, Npm1, Nppb,
Nr1d1, Nr2f2, Nr4a1, Nr4a3, Nrarp, Nras, Nupr1, Nus1, Odam, Osr1, Osr2, Ovol2, Ovol3, Pax2, Pax6, Pdcd10, Pdcd6, Pdcl3, Pdgfb, Pdpk1, Pex2, Pgf, Pgr, Phb2, Pik3cd,
Pkhd1, Plau, Plcg1, Plxnb3, Pold4, Ppard, Pparg, Ppp1r16b, Prkca, Prkd1, Prkd2, Prkdc, Prl, Prox1, Ptch1, Pten, Ptn, Ptprk, Ptprm, Ptprn, Pygo2, Rap1gap, Rb1, Reg1, Reg3a,
Reg3g, Rgcc, Rgn, Rictor, Rida, Robo1, Rptor, Rreb1, Rtn4, Runx3, Saal1, Sav1, Scg2, Scn5a, Sema5a, Serpinb5, Serpinf1, Sfn, Sfrp1, Sfrp2, Sgpp2, Shh, Sirt1, Sirt6, Six1,
Six4, Slc39a9, Slurp1, Smad3, Smo, Snai2, Sox11, Sox9, Sp1, Sparc, Srsf6, Stat1, Stat3, Stat5a, Stk11, Stxbp4, Sulf1, Sulf2, Suz12, Synj2bp, Tacr1, Tacstd2, Tbx1, Tbx18, Tcf7l2,
Tek, Tgfa, Tgfb1, Tgfb2, Tgfbr1, Tgfbr3, Tgm1, Thbs1, Thbs4, Tie1, Tincr, Tinf2, Tmigd1, Tnf, Tnfaip3, Tnmd, Trp63, Tsc2, Twist1, Twist2, Uhrf1, Vash1, Vash2, Vdr, Vegfa,
Vegfb, Vegfc, Vhl, Vip, Wdr13, Wdr48, Wdr77, Wfdc1, Wnt10b, Wnt2, Wnt3a, Wnt5a, Wnt7a, Xbp1, Yap1, Zfas1, Zfp36, Zfp36l1, Zfp580, Zfp703

Exact source: GO:0050678
